# virus-like capsid

Organism: Rattus norvegicus
Source: Gene Ontology annotations
Aspect: cellular component
Evidence codes: IBA biological aspect of ancestor; ISO sequence orthology

A protein coat that surrounds nucleic acid to form a structure similar to a virus capsid. Virus-like capsids are non-infectious and are encoded by endogenous (non-viral) genes. Fly and tetrapod Arc (ancestrally-related to retrotransposon Gag) are examples of proteins that can self-assemble into capsid-like structures which encapsulate Arc mRNA and mediate the intercellular transmission of RNA.

Genes annotated directly (1):
- Arc (activity-regulated cytoskeleton-associated protein): is active in, IBA; ISO

Identifier: GO:0170047
Parent terms: is a cellular anatomical structure
